Leukemia_Tipping03_40genes
Homo sapiens, GeneSigDB

Table 1. Genes with differential expression correlating with resistance to imatinib in KCL22? ?Genes are listed in decreasing order of differential expression in KCL22-r relative to KCL22-s. The arrayed sets of oligonucleotides in which this differential
expression was detected are shown (Affymetrix ID)  as well as the normalized average difference (columns ?R-? and ?S-?) and fold-change values in
KCL22-r and KCL22-s.
?Indicate the transcripts that are induced by imatinib in KCL22-r (see Table 2).

Tissue: Leukemia
Study organism: Human
Platform: affy_HuGeneFL
Source paper: PMID 14585372, Table11

Genes (36):
NNMT, PTGS1, SRSF3, ANGPT1, HBEGF, PLOD1, PSMB7, CCNI, GMFB, TGFB1, ESD, CRADD, CCT5, TRIB2, AE000661.11, RPS20, PEA15, XIST, GYS1, SLC2A5, GAL, NUP205, BCLAF1, TCIRG1, ETS2,
GADD45A, AZU1, AP2M1, TWIST1, PSAP, SLC6A8, BMI1, ITGB2, STAB1, PCOLCE, TFF2
